microRNA set: Cyp2e1
Species: Rattus norvegicus
Database: miEAA, miRTarBase mature

microRNAs (2):
- rno-miR-132-3p
- rno-miR-212-3p
